Organism: Caenorhabditis elegans
Source: Alliance of Genome Resources disease annotations
Evidence codes: IEA electronic annotation

Associated genes (1):
- rskn-1 (Putative ribosomal protein S6 kinase alpha-1;Ribosomal protein S6 kinase): implicated via orthology, IEA based on RPS6KA3 (Hsa)

Disease: non-syndromic X-linked intellectual disability 19
A non-syndromic X-linked intellectual disability characterized by mild to moderate intellectual disability that has material basis in hemizygous or heterozygous mutation in the RPS6KA3 gene on chromosome Xp22.12.
Identifier: DOID:0112019
Synonyms: INTELLECTUAL DISABILITY, X-LINKED 19; MRX19; XLID19; X-linked intellectual developmental disorder 19; X-linked mental retardation 19
Parent terms: is a non-syndromic X-linked intellectual disability; is a X-linked dominant disease
